PMC3204462__F1
Homo sapiens, Harmonizome dataset PFOCR Pathway Figure Associations 2024

TRAIL signaling pathway and regulatory proteins (Pathway Figure Optical Character Recognition, )

Study: PMC3204462
Link: https://pfocr.wikipathways.org/figures/PMC3204462__F1.html
Set type: pathway
Association: protein-pathway associations extracted from figures in published literature
Measurement: association by literature curation

Genes (13):
- ARAP1 (ArfGAP with RhoGAP domain, ankyrin repeat and PH domain 1)
- ARC (activity regulated cytoskeleton associated protein)
- BAD (BCL2 associated agonist of cell death)
- BAX (BCL2 associated X, apoptosis regulator)
- BID (BH3 interacting domain death agonist)
- CASP9 (caspase 9)
- DAP3 (death associated protein 3)
- FADD (Fas associated via death domain)
- MCL1 (MCL1 apoptosis regulator, BCL2 family member)
- MOAP1 (modulator of apoptosis 1)
- PRMT5 (protein arginine methyltransferase 5)
- TRAF2 (TNF receptor associated factor 2)
- XIAP (X-linked inhibitor of apoptosis)
